# GO0015893 drug transport

Organism: Homo sapiens
Source: miEAA, miRWalk GO mature

microRNAs (5):
hsa-miR-122-5p, hsa-miR-124-3p, hsa-miR-148b-3p, hsa-miR-335-5p, hsa-miR-9-5p
